Organism: Homo sapiens
Source: TFLink, small-scale evidence

Targets (2):
- CCND1 (cyclin D1): inferred by curator [TRRUST]; PMID 29087512, 17260016
- MYC (MYC proto-oncogene, bHLH transcription factor): inferred by curator [TRRUST]; PMID 17157259, 29087512

Transcription factor: SNIP1 (Smad nuclear interacting protein 1)
